Gene list: GOBP_METABOLITE_REPAIR
Species: Mus musculus
Database: MSigDB 2026.2.Mm, GO biological process
Description: metabolite repair
Exact source: GO:0110051

Members (8):
Adal Adk Clybl Naxd Naxe Pgp Sucla2 Suclg1
